# Cat Eye syndrome

Organism: Homo sapiens
Source: Enrichr library Rare Diseases GeneRIF ARCHS4 Predictions
Set type: genes associated with a disease
Resource: https://www.ncbi.nlm.nih.gov/gene/about-generif

Genes (200):
ADAM11 ADAM22 ADGRB2 ADGRL1 ADORA1 AHCYL1 AK5 ANKRD24 APLP1 AQP4 ARHGEF4 ARNT2 ASPNAT ATP1A2 ATP1A3 ATP1B2 ATP2B2 ATP2B3 B3GAT1 BRSK1 BSN CA11 CABP1 CADM2 CADM3
CALM1 CALY CAMK2A CAMK2B CAMK2N1 CASKIN1 CCK CEND1 CHD5 CHN1 CHRM1 CHST1 CLCN4 CLIP3 COBL CPLX1 CPLX2 CPNE6 CREG2 CTNND2 DAAM2 DDN DIRAS1 DLG4 DLGAP1
DLGAP3 DNAJB2 DNAJC6 DNM1 DOCK3 DTNA EPB41L1 ETNPPL FAIM2 FAM131B FAM163B FAM168A FBXL16 FBXO2 FGF1 GABARAPL1 GABBR1 GABRA1 GABRD GALNT17 GAS7 GNAO1 GPR37L1 GPRC5B GRIN1
GRIN2A HAPLN4 HCN2 HPCA HPCAL4 IDS IQSEC3 JPH3 KCNA2 KCNC1 KCNH3 KCNJ10 KCNJ4 KCNJ9 KCNQ2 KCNS1 KCNT1 KIAA0513 KIF1A KIF1B KIF5A KNDC1 LGI3 LYNX1 MAP1A
MAPK4 MAPK8IP1 MAPK8IP2 MAPRE3 MBP MPPED1 MT3 MTSS2 MTURN NAPB NCDN NCS1 NDRG2 NDRG4 NECAB1 NFASC NGEF NPTXR NRGN NRXN2 OLFM1 PACSIN1 PAQR6 PCDHGC5 PDZD4
PEX5L PHF24 PHYHIP PIANP PITPNM3 PLEKHB1 PNMA8B PPP2R2C PPP3R1 PRKAR1B PRKCE PSD PTGDS QDPR RAB3A RAB6B RAPGEF4 RAPGEF5 RASGRF1 RBFOX1 RIMS3 RP5-1187M17.10 RPH3A RUNDC3A S100B
SCAMP5 SCD5 SCN1B SCN2B SEPTIN4 SEPTIN5 SLC12A5 SLC17A7 SLC1A2 SLC22A17 SLC25A23 SLC6A1 SLC6A17 SLC6A7 SLC8A2 SMIM10L2A SMIM10L2B SNAP25 SNAP91 SNCB SNPH SPTBN4 SRCIN1 STX1B STXBP1
SULT4A1 SV2A SV2B SYN1 SYN2 SYNGR1 SYP SYT1 TEF THRA TMEM151A TMEM151B TMEM235 TMEM59L TMOD2 TNR TPPP TSPAN7 TUBB4A UNC13A UNC5A VAMP2 VSNL1 YWHAH ZNF365
